Relations of Homo sapiens PDCD1 in curated interaction databases, through Pathway Commons

PDCD1 interacts with ABCB7 (BioGRID) [PMID 33961781]; ABHD18 (IntAct/BioGRID) [PMID 28514442, 33961781]; ACP2 (IntAct/BioGRID) [PMID 28514442]; AGO1 (IntAct) [PMID 17932509]; AP2B1 (IntAct) [PMID 35044719]; ARF6 (IntAct/BioGRID) [PMID 28514442]; ARFGEF2 (IntAct/BioGRID) [PMID 28514442]; ARL5B (IntAct/BioGRID) [PMID 28514442]; BMPR1A (IntAct/BioGRID) [PMID 28514442, 33961781]; C3orf33 (BioGRID) [PMID 33961781]; CD274 (BIND/IntAct/DIP/BioGRID/HPRD) [PMID 12893276, 20587542, 21982860, 23417675, 26602187, 31802034]; CD80 (IntAct) [PMID 20587542]; CHPT1 (IntAct/BioGRID) [PMID 28514442, 33961781]; CMTM8 (BioGRID) [PMID 33961781]; DAD1 (IntAct/BioGRID) [PMID 28514442]; DAGLB (IntAct/BioGRID) [PMID 28514442, 33961781]; DCP2 (IntAct/BioGRID) [PMID 28514442]; DENND6A (IntAct/BioGRID) [PMID 28514442, 33961781]; DIP2A (BioGRID) [PMID 33961781]; ERF (BioGRID) [PMID 33961781]; FAM3C (IntAct/BioGRID) [PMID 28514442, 33961781]; FBXW7 (BioGRID) [PMID 36104103]; FIRRM (BioGRID) [PMID 33961781]; GALNT11 (IntAct/BioGRID) [PMID 28514442, 33961781]; GK (IntAct/BioGRID) [PMID 28514442, 33961781].
PDCD1 interacts with HEATR6 (IntAct/BioGRID) [PMID 28514442]; HLTF (BioGRID) [PMID 33961781]; INTS4 (IntAct/BioGRID) [PMID 28514442, 33961781]; INTS7 (IntAct/BioGRID) [PMID 28514442, 33961781]; JAK1 (BioGRID) [PMID 33961781]; LGR4 (IntAct/BioGRID) [PMID 28514442]; LMBRD2 (BioGRID) [PMID 33961781]; MCU (IntAct/BioGRID) [PMID 28514442, 33961781]; NAV1 (IntAct/BioGRID) [PMID 28514442]; NOCT (IntAct/BioGRID) [PMID 28514442, 33961781]; PDCD1LG2 (BIND/IntAct/BioGRID) [PMID 12893276, 20587542, 23417675]; PNPLA6 (IntAct/BioGRID) [PMID 28514442, 33961781]; POP5 (IntAct/BioGRID) [PMID 28514442, 33961781]; PTPN11 (IntAct/BioGRID) [PMID 15240681, 28046066, 28514442]; PTPN6 (IntAct) [PMID 15240681]; PTPN9 (IntAct/BioGRID) [PMID 28514442, 33961781]; RAB5IF (IntAct/BioGRID) [PMID 28514442, 33961781]; RHBDF2 (IntAct/BioGRID) [PMID 28514442, 33961781]; ROCK2 (IntAct) [PMID 30413785]; RPTOR (IntAct/BioGRID) [PMID 28514442]; RTEL1 (IntAct/BioGRID) [PMID 28514442]; RTL8C (IntAct/BioGRID) [PMID 28514442, 33961781]; SFXN3 (IntAct/BioGRID) [PMID 28514442, 33961781]; SH3BP4 (IntAct/BioGRID) [PMID 28514442]; SLC25A14 (BioGRID) [PMID 33961781].
PDCD1 interacts with SLC25A15 (IntAct/BioGRID) [PMID 28514442, 33961781]; SLC25A16 (IntAct/BioGRID) [PMID 28514442, 33961781]; SLC25A23 (IntAct/BioGRID) [PMID 28514442, 33961781]; SLC25A25 (BioGRID) [PMID 33961781]; SLC25A28 (IntAct/BioGRID) [PMID 28514442, 33961781]; SLC25A46 (IntAct/BioGRID) [PMID 28514442, 33961781]; SLC25A6 (IntAct/BioGRID) [PMID 28514442]; SLC26A6 (IntAct/BioGRID) [PMID 28514442]; SMDT1 (IntAct/BioGRID) [PMID 28514442]; SOCS1 (BioGRID) [PMID 21263070, 29991678]; SPPL3 (IntAct/BioGRID) [PMID 28514442, 33961781]; STAT3 (IntAct) [PMID 30413785]; TBCD (BioGRID) [PMID 33961781]; TMEM126B (IntAct/BioGRID) [PMID 28514442, 33961781]; TMEM184B (IntAct/BioGRID) [PMID 28514442]; TMEM223 (IntAct/BioGRID) [PMID 28514442]; TUBGCP3 (BioGRID) [PMID 33961781]; TUBGCP4 (IntAct/BioGRID) [PMID 28514442, 33961781]; WDFY3 (IntAct/BioGRID) [PMID 28514442, 33961781]; XPO7 (IntAct/BioGRID) [PMID 28514442, 33961781]; XPR1 (IntAct/BioGRID) [PMID 28514442, 33961781].